Organism: Mus musculus
Source: miEAA, miRWalk GO mature

microRNAs (13):
mmu-miR-124-3p, mmu-miR-133a-3p, mmu-miR-133a-5p, mmu-miR-155-5p, mmu-miR-15a-5p, mmu-miR-181a-5p, mmu-miR-1a-3p, mmu-miR-223-3p, mmu-miR-297a-5p, mmu-miR-29a-3p, mmu-miR-29b-3p, mmu-miR-497a-5p, mmu-miR-7b-5p

microRNA set: GO0043149 stress fiber assembly
